FOXR2 (forkhead box R2)
Homo sapiens, ChEA3 tissue library, other lower GI

Content: genes co-expressed with the factor in samples of this tissue

Co-expressed genes (300):
LRRN4, CTD-2127O16.2, GJA8, MAGEC2, IGFL1, RP11-432M8.17, FLG, CRIPTOP7, SUMO2P1, TRIM49C, LEUTX, TRIM49, HOXC13, CLDN16, MAGEC1, PRAMEF2, RP11-432M8.11, MRPL45P1, CT47A7, SSX1, WFDC9, TRIM49D1, TRIM53AP, KRT75, AC009237.17,
AC009238.7, OR2T3, SOSTDC1, RP11-688H10.1, MRGPRX1, TRIM53BP, CDH6, CTC-459F4.7, RP1-253B10.1, TRIM43, TRIM53CP, TRBV5-7, PRAMEF27, PRAMEF5, AC093698.4, RP11-554D14.4, MARK2P5, RP4-789D17.4, SPOCK2, KRT6A, RP11-529A4.4, IGFL1P1, TRBV7-4, RP11-366M4.19, RP11-548K12.4,
CTC-432M15.3, RP11-554D14.3, MAGEA11, SSX2, RP11-322L17.1, EYA4, LONRF2P1, PRAMEF34P, TRIM51BP, SOD2P1, BCRP9, RP11-321E2.8, MBD3L2, AP000705.6, OR2T2, AC002075.3, UPK3B, RP4-775C13.3, MAGEA12, OR13K1P, CARS1P2, MRPL49P2, RP11-807H22.6, TRBV5-8, AC005758.1,
PDSS1P2, MYL7, RP11-811I15.1, RP11-447G11.1, AC009237.16, RP11-415I12.2, GYG1P2, RP11-432M8.9, TAF9P3, FKBP1AP2, ABLIM1, GTF3AP2, SBK2, PRAMEF12, AMBN, H2AC9P, UBTFL3, RP11-698E18.1, HMGN1P17, TRBV5-4, KRTAP19-7, PRPF19P1, RARRES2P8, RP11-478L17.1, SSU72L1,
RP11-25D10.2, H2BW1, RP11-321E2.13, RP11-548B3.3, RP11-134E15.1, OR7E19P, SSU72L4, MBD3L3, WNT10A, AC254944.1, MTND2P23, KLK5, RP11-432M8.8, OR5AW1P, OR2T11, FSCB, TRBV7-7, KRT80, AC009238.8, PRDM13, CTB-161J7.2, TRBV17, FAT2, DHFRP1, RP1-179P9.3,
CLDN1, RP11-69L16.6, SNRPD2P2, PRAMEF8, SLC6A15, AC104389.32, GNG5B, GRIN2B, SSU72L6, SLC48A1, RP11-466C23.5, PDCL2, TRBV12-2, TENT5D, TARDBPP1, RP11-554D14.5, ACTN4, RP11-167P23.4, CTD-2535P7.2, PRAMEF4, RP11-1079J22.1, RP11-1324A7.2, RP11-476J6.1, AC090774.2, RP11-419C19.1,
RP11-702C7.2, RP11-286B5.1, RGS7, RP11-252I13.1, RP11-12D5.3, GPR45, RP11-9G10.1, RP11-560I19.2, RP4-663N10.2, TBX20, NDUFB4P9, AKAP8P1, EPHA7, HIGD1AP15, SELENOV, RP11-547M24.1, MBD3L4, RP11-746M1.2, SLC7A5, OVOL3, NKX2-4, SSX2B, SLC38A8, RP11-123C21.1, RP11-548K12.10,
CTC-534B23.1, WFDC10A, AC000362.1, TRBV12-5, OR51M1, ALPK2, PPP4R3C, OR2G6, GAL3ST3, RP11-188I24.1, MAGEA3, TEX36, ZNF619P1, WFDC13, FGF18, TRBV12-1, AC006262.11, HMGN3P1, OR2T34, OR51B8P, SCGB1C2, RP11-735A19.2, RP11-536C10.26, CALHM4, ANKRD1,
GRID2, EPCIP, EMX1, RPL31P61, CPNE4, RPSAP44, YWHAEP1, RP5-1158E12.2, CDH2, PRAMEF7, COL11A1, PLK2, OR10A3, RNASEH1P2, AC079741.2, OR11N1P, ZIC2, ST13P14, LGALS14, RP11-1113L8.6, OR2W3, VN1R28P, VIT, HMGA1P7, LL0XNC01-138C3.2,
RP11-50D9.4, TRIM43B, RASSF8, RP11-680E19.2, ZIC5, RP11-321E2.10, RDH8, AC021876.4, CES5AP1, RP5-862P8.3, TRIM48, ZFP64P1, SIGLEC30P, PODXL, BP-2171C21.5, PCDHGC4, PRAMEF14, PIGCP2, YBX1, AC004006.2, ZIC4, AC009517.2, OR2T32P, CTD-2311B13.10, RP11-561N12.2,
CTD-2515C13.1, CPA4, APLP1, DLX4, SNRPBP1, ZIC1, SERPINB12, YPEL5P1, UCHL1, KLF18, CSE1L, ATP6V1E1P1, TRBV7-8, ABCA4, RP11-731C17.1, RP11-480D4.4, RP11-520B13.8, C13orf42, PSMC1P4, CRLS1, RP11-305F5.2, NMU, TENM2, LSM12P1, PCDHAC2,
USP17L13, RP5-1163L11.2, POM121L2, CDK15, UQCRBP2, RPS15AP18, RP11-689E3.2, RPL12P29, OR5P1P, TAS2R40, RP11-198M15.1, CAPNS1, CSRNP3, ERBB4, RP11-241F15.5, KCNB2, MAGEA6, RP11-351I24.3, RP1-186E20.1, TRBV7-5, TRIM49B, ISL1, OR1F1, RP11-548K12.3, DPRXP1
